Organism: Homo sapiens
Source: miEAA, GO Annotations indirect mature

microRNAs (186):
hsa-miR-106a-5p, hsa-miR-106b-5p, hsa-miR-10b-5p, hsa-miR-1207-5p, hsa-miR-1225-3p, hsa-miR-1228-3p, hsa-miR-122b-3p, hsa-miR-1233-5p, hsa-miR-1247-3p, hsa-miR-1249-5p, hsa-miR-1252-3p, hsa-miR-125a-5p, hsa-miR-125b-1-3p, hsa-miR-125b-5p, hsa-miR-1264, hsa-miR-1285-3p, hsa-miR-1296-3p, hsa-miR-142-3p, hsa-miR-149-3p, hsa-miR-150-3p, hsa-miR-150-5p, hsa-miR-151a-5p, hsa-miR-155-3p, hsa-miR-15a-5p, hsa-miR-16-5p,
hsa-miR-17-5p, hsa-miR-181a-5p, hsa-miR-185-5p, hsa-miR-18a-5p, hsa-miR-1909-3p, hsa-miR-194-3p, hsa-miR-1972, hsa-miR-19a-3p, hsa-miR-19b-3p, hsa-miR-200a-3p, hsa-miR-200a-5p, hsa-miR-200b-3p, hsa-miR-200b-5p, hsa-miR-200c-3p, hsa-miR-20a-5p, hsa-miR-21-3p, hsa-miR-2110, hsa-miR-214-3p, hsa-miR-214-5p, hsa-miR-221-3p, hsa-miR-222-3p, hsa-miR-223-3p, hsa-miR-24-3p, hsa-miR-25-3p, hsa-miR-26a-1-3p,
hsa-miR-27a-3p, hsa-miR-27b-3p, hsa-miR-28-3p, hsa-miR-28-5p, hsa-miR-300, hsa-miR-3065-5p, hsa-miR-30a-5p, hsa-miR-30b-5p, hsa-miR-30c-5p, hsa-miR-30d-5p, hsa-miR-30e-5p, hsa-miR-3123, hsa-miR-3151-5p, hsa-miR-3165, hsa-miR-324-5p, hsa-miR-330-3p, hsa-miR-335-5p, hsa-miR-34a-5p, hsa-miR-3529-3p, hsa-miR-3646, hsa-miR-3674, hsa-miR-374b-5p, hsa-miR-375-3p, hsa-miR-377-3p, hsa-miR-4261,
hsa-miR-4271, hsa-miR-4276, hsa-miR-4280, hsa-miR-4286, hsa-miR-429, hsa-miR-4306, hsa-miR-4434, hsa-miR-4447, hsa-miR-4472, hsa-miR-4477a, hsa-miR-4494, hsa-miR-4510, hsa-miR-4516, hsa-miR-4531, hsa-miR-454-3p, hsa-miR-4644, hsa-miR-4650-5p, hsa-miR-4651, hsa-miR-4659a-3p, hsa-miR-4659b-3p, hsa-miR-4682, hsa-miR-4697-3p, hsa-miR-4725-3p, hsa-miR-4728-5p, hsa-miR-4736,
hsa-miR-4763-3p, hsa-miR-4795-5p, hsa-miR-485-5p, hsa-miR-486-3p, hsa-miR-491-5p, hsa-miR-494-3p, hsa-miR-5003-5p, hsa-miR-504-5p, hsa-miR-505-5p, hsa-miR-513a-5p, hsa-miR-513b-3p, hsa-miR-5186, hsa-miR-518c-3p, hsa-miR-5193, hsa-miR-5196-3p, hsa-miR-5197-5p, hsa-miR-548a-3p, hsa-miR-548ac, hsa-miR-548ae-3p, hsa-miR-548ah-3p, hsa-miR-548aj-3p, hsa-miR-548am-3p, hsa-miR-548aq-3p, hsa-miR-548ar-3p, hsa-miR-548az-3p,
hsa-miR-548bb-3p, hsa-miR-548d-3p, hsa-miR-548e-3p, hsa-miR-548f-3p, hsa-miR-548h-3p, hsa-miR-548j-3p, hsa-miR-548x-3p, hsa-miR-548z, hsa-miR-5582-3p, hsa-miR-5584-5p, hsa-miR-5587-3p, hsa-miR-5693, hsa-miR-5702, hsa-miR-5703, hsa-miR-605-5p, hsa-miR-6073, hsa-miR-608, hsa-miR-612, hsa-miR-6127, hsa-miR-6129, hsa-miR-6130, hsa-miR-6133, hsa-miR-622, hsa-miR-638, hsa-miR-6505-3p,
hsa-miR-6516-3p, hsa-miR-660-3p, hsa-miR-663a, hsa-miR-6721-5p, hsa-miR-6722-3p, hsa-miR-6731-5p, hsa-miR-6742-5p, hsa-miR-6749-3p, hsa-miR-6751-5p, hsa-miR-6752-5p, hsa-miR-6756-5p, hsa-miR-6760-5p, hsa-miR-6761-5p, hsa-miR-6766-5p, hsa-miR-6778-5p, hsa-miR-6780b-5p, hsa-miR-6785-5p, hsa-miR-6796-5p, hsa-miR-6797-5p, hsa-miR-6803-5p, hsa-miR-6825-5p, hsa-miR-6835-5p, hsa-miR-6842-5p, hsa-miR-6844, hsa-miR-6875-3p,
hsa-miR-6880-5p, hsa-miR-6882-5p, hsa-miR-6883-5p, hsa-miR-7110-5p, hsa-miR-7150, hsa-miR-8071, hsa-miR-8085, hsa-miR-92a-1-5p, hsa-miR-92a-2-5p, hsa-miR-935, hsa-miR-937-5p

microRNA set: oxidative stress-induced premature senescence (GO:0090403)
